# AB-106

Organism: Homo sapiens
Source: Probes & Drugs

Targets (4):
- NTRK2 (neurotrophic receptor tyrosine kinase 2): inhibitor; biochemical pActivity 8.64
- NTRK1 (neurotrophic receptor tyrosine kinase 1): inhibitor; biochemical pActivity 9.21
- NTRK3 (neurotrophic receptor tyrosine kinase 3): inhibitor; biochemical pActivity 9.01
- ROS1 (ROS proto-oncogene 1, receptor tyrosine kinase): inhibitor; biochemical pActivity 9.7
